Set: inner ear development
Species: Homo sapiens
Database: Harmonizome dataset GO Biological Process Annotations 2015
Description: The process whose specific outcome is the progression of the inner ear over time, from its formation to the mature structure. (Gene Ontology, GO_0048839)
Link: http://amigo.geneontology.org/amigo/term/GO:0048839
Set type: biological process

Genes (44):
AHI1 ANP32B BDNF BMP2 BMPER C1QB CCM2 CDKN1B CEBPA COL2A1 CXCL14 CYS1 CYTL1 DLL1 DUOX2 FREM2 GATA3 GJB6 HOXA1 HOXA13 HPCA IGF1 IGFBP7 LGR5 LHX3
LIN7A MAF MAPKAPK2 MPV17 MYO3A NEUROD1 PAX8 PDGFA PDGFRB PHOX2B PLPPR4 PTPN11 SHH SIX1 SLC25A27 SOX2 SPARC TGFB1 TGFB3
